Organism: Mus musculus
Source: Mouse Genome Informatics, Mammalian Phenotype annotations of single-gene genotypes

Genes whose perturbation gives this phenotype (1):
- Pex10 (peroxisomal biogenesis factor 10): Pex10<m1Nisw>/Pex10<m1Nisw> PMID:25176044

Further genes annotated to more specific terms (1):
Cacnb1

Phenotype: abnormal prenatal movement
any anomaly in the movements of a developing organism within the uterus
Identifier: MP:0031494
Parent terms: is a abnormal motor capabilities/coordination/movement
Child terms with annotated genes: absent prenatal movement (1)
